Gene list: ADAM11
Species: Homo sapiens
Database: Harmonizome dataset Pathway Commons Protein-Protein Interactions
Description: ADAM metallopeptidase domain 11. This gene encodes a member of the ADAM (a disintegrin and metalloprotease) protein family. Members of this family are membrane-anchored proteins structurally related to snake venom disintegrins, and have been implicated in a variety of biological processes involving cell-cell and cell-matrix interactions, including fertilization, muscle development, and neurogenesis. This gene represents a candidate tumor suppressor gene for human breast cancer based on its location within a minimal region of chromosome 17q21 previously defined by tumor deletion mapping. [provided by RefSeq, Dec 2014] (NCBI Entrez Gene Database, 4185)
Link: http://www.ncbi.nlm.nih.gov/gene/4185
Set type: interacting protein
Association: protein-protein associations from low-throughput or high-throughput protein-protein interaction data
Measurement: association by data aggregation

Genes (1):
- STC2 (stanniocalcin 2)
